Lymphoma_VanLoo09_25genes
Homo sapiens, GeneSigDB

Supplementary Table 5. Expression values of T cell genes Fold difference refers to average expression in THRLBCL compared to average expression in NLPHL. P-values are given before and after correction for multiple testing

Tissue: Lymphoma
Study organism: Human
Platform: affy_U133Plus2
Source paper: PMID 19797726, SuppTable51

Genes (17):
- IL5 (interleukin 5)
- CD3E (CD3 epsilon subunit of T-cell receptor complex)
- CD8B (CD8 subunit beta)
- CD40LG (CD40 ligand)
- IL13 (interleukin 13)
- IL2RA (interleukin 2 receptor subunit alpha)
- IL17A (interleukin 17A)
- THY1 (Thy-1 cell surface antigen)
- IL4 (interleukin 4)
- ICOS (inducible T cell costimulator)
- CD3D (CD3 delta subunit of T-cell receptor complex)
- CD8A (CD8 subunit alpha)
- CD4 (CD4 molecule)
- IL2 (interleukin 2)
- CTLA4 (cytotoxic T-lymphocyte associated protein 4)
- CD3G (CD3 gamma subunit of T-cell receptor complex)
- CD28 (CD28 molecule)
